HSPB1 messenger RNA (HSPB1 mRNA)
Therapeutic Target Database, discontinued target

Gene: HSPB1
Synonyms: Stress-responsive protein 27 (mRNA); SRP27 (mRNA); HspB1 (mRNA); Heat shock protein beta-1 (mRNA); Heat shock 27 kDa protein (mRNA); HSP28 (mRNA); HSP 27 (mRNA); Estrogen-regulated 24 kDa protein (mRNA); 28 kDa heat shock protein (mRNA)
Class: mRNA target
Function: Plays a role in stress resistance and actin organization. Through its molecular chaperone activity may regulate numerous biological processes including the phosphorylation and the axonal transport of neurofilament proteins. Small heat shock protein which functions as a molecular chaperone probably maintaining denatured proteins in a folding-competent state.

Drugs by highest clinical status
Discontinued in Phase 1: SB-242235 (inhibitor)
Investigative: OGX-427 + Paclitaxel
